Synostosis
Homo sapiens, Harmonizome dataset DISEASES Text-mining Gene-Disease Association Evidence Scores 2025

A dysostosis that results_in abnormal fusing of adjacent bones. (Human Disease Ontology, DOID_11971)

Set type: disease
Association: gene-disease associations from automated text-mining of biomedical literature
Measurement: association by text-mining

Genes (1098):
FGFR2 FGFR3 MSX2 FGFR1 TWIST1 GLI3 HOXD13 EFNB1 RECQL4 LMBR1 RUNX2 RAB23 SHH FRAS1 FREM2 FGF8 NOG FREM1 TCF12 IHH BHLHA9 ALX4 ZP2 FGF10 NELL1
MSX1 FGF9 CACNA1C BMP4 FGF4 GDF5 IL11RA DHCR7 FGF18 BMP2 FGF3 POR FGF13 GLI1 FGF7 BBS9 IRF6 FGF16 SMAD6 DLX5 ALPL FGF17 HOXA13 ARID1B FGF20
PHEX FGF6 FGF22 SOX9 FBN1 MEGF8 SP7 PTCH1 FGF2 FGF5 CYP26B1 CCNQ BGLAP RECQL5 SOST RECQL PORCN WDR35 GJA1 DLX6 OFD1 AXIN2 BMP7 WDR19 EFNA4
IFT43 TWIST2 IFT122 FBN2 HAND2 TGFB1 ADAMTS20 FGFR4 HOXD12 GDF6 FGF23 KCNJ2 TGFBR1 ZIC1 COL2A1 FBLN1 WRN GLI2 TGFBR2 BBS1 IBSP BBS10 BMPR1A CTNNB1 CDC45
TGFB3 FGF1 EVC2 PRRX1 TP63 CYP21A2 FGFRL1 ALX3 EPHA4 HOXD11 LRP5 BBS2 CHD7 BMPR1B PTPN11 BBS12 FBXW4 IFT140 SPP1 COL1A1 CYP17A1 VPREB1 BBS7 TGFB2 PTH
SMAD9 DYNC2H1 NIPBL ERF EVX2 SMO DLX2 NECTIN4 SALL1 TBX1 KIF7 BBS5 CHRD WDPCP AHDC1 WNT10B ALX1 TBX5 TCOF1 GREM1 EPHA1 GRHL3 FRS2 SPECC1L TTC8
CYP51A1 GREM2 FERD3L NECTIN1 DMP1 MKS1 WNT1 IL11 LMX1B JAG1 CTSK ZIC2 TNFSF11 PTHLH ACVR1 SUFU SMOC1 DUSP6 FAM20C BBIP1 LRIT3 IFT27 BBS4 ACAN TRIM8
BMP3 TBX6 IFT80 TTC21B COLEC11 AKT1 SIX2 LRP6 SLC25A24 TMEM216 WNT3A PAX3 MAPK3 EGF PAX6 YY1AP1 IFT172 PIK3CA CYP26A1 CEP290 IGF1 EN1 IQCE ANOS1 SOX6
KIAA0586 PAX9 CPLANE1 ARL13B COL1A2 TMEM67 NSD1 IFT52 FLNA SMAD3 ADAMTS9 WNT7A GAPDH PTH1R KCNQ1 WNT5A WNT6 DKK1 KMT2D LRP4 SIX3 CYB5A HOXD9 SPRY2 SMAD4
OTX2 PITX2 FREM3 KIF3A ENPP1 WNT9A PITX1 ALDH1A2 ESCO2 FLNB COL10A1 DHH SDCCAG8 RNF32 MYH3 ZIC3 AXIN1 KAT6B SMAD2 HRAS MECP2 SRY EFNA2 ANKRD11 ACTB
SOX10 MEPE GPC3 EVC SHOC2 NPHP1 MAF SMC1A FN1 CDH17 DONSON SOS1 TP53 BCL11B TBX4 RIPK4 IFT88 SOX2 DVL1 WNT4 ZNF462 NKX3-2 PROKR2 SHOX PAX2
WLS SCN5A EXT2 TFAP2A KAT6A TNFRSF11B RAB39B EBP MAP2K1 FMN1 EFNB2 NFIA PDGFRA KCNH2 EFTUD2 HOXA11 RPGRIP1L PIK3CG PIK3R2 ADAMTSL4 SFRP2 CDK10 ACP5 RET NF1
PIK3CD WNT9B PIK3CB CRTAP KCNE1 EYA1 NOTCH2 MYO10 KL DLX1 VWA2 ARHGAP31 CYP19A1 JAG2 CREBBP SOX11 INS FUZ EMP1 ANKH SOX3 GNAS CC2D2A SPRY4 POMC
SMC3 LZTFL1 ALMS1 CDON DPCD EPHA7 SLC34A3 B3GAT3 EP300 IL6ST DLX3 FOXF1 PLS3 BLM FAM20B FOXL2 LBX1 STRA6 CNTLN ZNF341 GATA4 SPRY1 CYB5B EMX2 ORC4
GMNN SFRP4 RARG VAX1 MTOR FOXC1 HOXA2 GJB2 AKIRIN2 SNAP29 FMR1 TFAP2B AKT3 BARX1 SPRY3 SIX1 SATB2 STAT3 ELN RAB8A SHOX2 INTU H3-3B LMNA BMP6
RDH10 LEF1 GAS1 PTCH2 TBX22 AMER1 MYC GNRH1 BMP5 SEC24D CACNA1E H3-4 ADAMTS5 H3-5 H3C13 HOXD1 C2CD3 SMURF1 SMAD5 DSPP CDC42 NOTCH1 ALB HSPG2 MYCN
DNAH8 H3C12 WNT10A ZNF141 TMEM11 HS6ST1 SOX5 PCNT LTBP3 LTBP2 GDF2 BMP1 TLX1 RMI1 DOCK8 CDH1 VANGL2 GRB2 ETV5 KDM6A GJC1 MESP2 CACNA1D SPARC NFIX
POSTN CCDC28B GLB1 ROR2 SCLT1 OSR2 NPPC FRZB LAMA5 RAD21 GPC1 RBM8A PPIG WNT7B ALPP MASP1 IGF1R CDAN1 PRKACG CEP19 NEK1 FST TCTN2 FOXG1 CDKN1C
DVL3 PTEN HOXD10 MMP13 MCPH1 IGF2 CTCF DOCK6 MEIS2 FOXP2 CKAP2L COLEC10 CEP120 EXT1 SQLE DKK2 IL6 PRKACB NTRK1 PRKACA KCNE2 HNF4A FOXE1 BGN CACNA1S
BCOR SRC EOGT SKI RSPRY1 ADAMTS17 HSD3B2 CYP26C1 AGRN FBN3 CBL RARB GSK3B KRAS DISP1 FAT4 KRT14 CACNA1A IRX1 CHD8 ADAMTSL2 ACTA2 LZTR1 VPS13B SLC34A1
IRX3 TRDN LTBP1 RHOA SNAI2 CALM3 WNT16 TCIRG1 NHEJ1 CHRNG TBC1D32 MYO1H CDH2 FKBP10 COL11A1 SLC26A2 DNA2 WIF1 WT1 MMP23B GRIP1 P4HB NSDHL FERMT1 TCTN3
WNT3 DYNC2LI1 RIPPLY2 NPR2 SP8 DYNC1I1 SNTA1 GJA3 POTEF POLR1D MEF2C B3GLCT SHANK3 HOXD8 MAP2K2 ADAMTS15 RASA1 SCARF2 COL3A1 CPLANE2 SOSTDC1 TBX3 SNAI1 ARX PHOX2B
DVL2 AHI1 PXDN NAA10 CPXM2 LEMD3 ALPG OSM PTH2R CACNA2D1 CDK13 HUWE1 VSX2 PAX1 XYLT1 TSHR KIAA0825 MEOX1 SF3B4 SRA1 GALNT3 GDF3 IFITM5 SNRPN PPP2R5D
CYP3A4 BARX2 DLL3 MYH14 MED12 GJA5 PXDNL DHCR24 MYOD1 CDH3 SALL4 DCN FANCL HOXB1 DCHS1 MCM10 AFDN CLCN7 IFT74 PABPN1 EXTL3 TWNK PAX7 LHX8 ETV4
FOXC2 PHOSPHO1 ASPM INVS CAV3 ACVR2A JUN SMOC2 TBL1X FAT1 AKIRIN1 PGM3 MAP3K20 CALML6 ZEB2 HOXC8 ACVR2B TBX2 WNT11 CTF1 GDNF LBR CALML4 ATM GPR161
ETS2 SLC2A10 NKX2-5 ANKFN1 CALML3 CALML5 PROK2 RFLNB ITGA8 AMBN KDF1 ALDH1A3 ADAMTS10 COL9A1 PROP1 PDGFRB KCNA3 IQCB1 EGFR MYO7A CD44 BTRC EHMT1 NDE1 TMEM231
LOX ORC6 CELSR1 NPHP4 PSMD12 HSD17B3 PJA1 EPHB1 ATRX LIF AMH STKLD1 HOXD4 DAND5 PCNA HOXD3 PKD1 ALPI TCTN1 ADAMTS2 TACR3 GBX2 STAR IRX6 HMCN1
NID1 HHIP TBX18 CYP11A1 RAB3IP CEP152 RBPJ SNX13 NR5A1 IFT81 NFATC1 MYH11 IGFBP3 TSC2 NR0B1 PHGDH CCND1 LHX3 RFLNA GJB6 LHX4 CHSY1 IL1B CANT1 COL7A1
SFRP1 OCRL NES WDR62 CEP164 HDAC8 MUSK ADAMTS4 RARA MED13L SCN4B RTTN KLB PKD2 HESX1 LTBP4 DACT1 KCNJ18 DDX59 LGALS4 ARHGAP29 MSMO1 BRIP1 EPHB3 RYR2
PQBP1 NEDD4L KCNJ5 CASP3 AR CFTR HDAC9 ANK2 FANCA OR10H5 MBD5 HOXA9 BRPF1 LFNG PECAM1 EZH2 CYP11B1 RAB38 SMAD7 GJB1 VWF EMX1 ADNP SOX8 RMI2
EFEMP2 LEPR ZNF541 KISS1R CKMT1B BRAF IFT57 TSPEAR SMARCA4 FOXE3 FGF12 CYP27B1 CKB MEIS1 SRSF1 CKM CKMT2 RAD50 ZFPM2 PRKAR1A PRG4 DMRT1 RABIF LIG4 HOXB2
GNRHR CACNB2 RAB11A B9D1 NSMF FANCC NRXN1 UBE3A ATXN10 SASS6 EDAR CREB1 TBP NDN GLIS3 CCN2 EXOC6B SLIT3 LEP SBF1 RAB28 TGFBR3 FURIN CCND2 ITGB1
TAAR1 IRX5 TRPS1 ZNF569 PBX1 ASXL3 IKBKG ENG TNFRSF11A SOS2 TECRL SLC12A6 SYNGAP1 SLC25A21 BMPER AKAP9 CFC1 BRWD3 CYP1A2 GET4 TNF MYRF ZNF629 B4GALT7 ZNF501
NPNT ZNF44 ZIC4 TCF3 ZNF763 DLX4 C17orf67 ZNF436 SCN4A EPHB4 NRAS RYR1 TRIM32 PHF21A HEY1 CNTF NECTIN3 EFNB3 CRKL MTHFR IFT20 HNF1B DAAM1 BSX TRARG1
SC5D FGF19 EFNA5 AMMECR1 LHX1 DYRK1A CHRDL1 CD4 SMCHD1 FOXP1 DDX11 STAT1 TAC3 SH3PXD2B ANKUB1 BRCA1 GJB4 UBA2 ZNF385B RABL2B BMPR2 FEN1 BOC FOS CASQ2
NODAL EPHB2 CEP135 TBX10 PRICKLE1 GH1 MAP3K7 POLR2A ZBTB18 NBN PLOD2 POLR1A GJB3 GJC2 FZD9 FOXD3 KIT RUNX1 COL4A1 STPG3 KLF4 MRTFA ESX1 BRCA2 MC4R
FANCB PCDH11X EDARADD NOTCH3 POLL CEP63 P3H1 HOXC13 HDAC4 FGF11 NPHP3 GJA4 SIX6 L1CAM SEMA3A RELN GNPTAB PRKCA ABCC9 SCAPER LNPK CDH15 BRD4 PPP3CA GJA8
ROBO2 FDXR CDKN2A SIM1 MAFB NSD2 MYH6 SDHC EMCN MYLK GRAMD4 ISL1 NELL2 SHROOM3 ASXL1 PAPPA GAGE12C EFCAB7 ADAMTS19 GNA11 FDFT1 POU1F1 AKT2 WNT5B CIAO3
KDM6B RAB27A NR2F2 CHST11 IDUA ZNF699 TGIF2LX CSF1 HSD3B1 KCNJ8 CHST14 MATN1 RPL35A PIK3C3 TGIF1 COL27A1 ENAM DMD RAB18 MEIS3 GPC4 EFNA3 TRAF7 MFAP5 SMARCA2
LAMA4 OSTM1 IL1A MMP21 HPRT1 DLL4 F2 CACNA1F SAMD9 TP53BP1 ARFGEF2 CUX1 VANGL1 PIEZO1 HCCS CDH11 WNT2B KCNH1 TBR1 ESR1 TG RAB10 XRCC4 FMOD CD200
CHRNE PTPRC PHF6 HNRNPK SCN1A CEP57 RARS1 BANF1 FLRT3 GABRB3 MYO15A SLC10A7 GDF11 DNAH5 RPS6KA3 RBBP8 ETS1 B3GALT6 GDF7 SUPT3H IL6R SLC25A41 CCP110 WNT2 GH2
MAGEL2 SNX14 KIF3B HNRNPU PAFAH1B1 RUNX3 SRRT MMP9 CLCN5 PKHD1 SRCAP MYF5 CDKL5 KISS1 ARSB NANOG TGFA KRT1 KCTD1 RPS19 PDS5A EDNRB MAML1 LAMA2 PHIP
FANCM DKK4 NFKB1 DSP CD34 MITF GATA6 LAMB3 RAB6A EPG5 RABL2A FGF21 COL11A2 CRIM1 CDC6 ZPR1 ERCC2 PIEZO2 TLK2 TBX20 CHUK COL9A2 FAM111A IFT38 RAB3GAP1
OMD CYP2C19 TM4SF20 PKP2 FAT2 RPGRIP1 EPHA3 CASR KAT2B GNAQ ZFHX4 POU5F1 SIX5 FZD6 KAT2A TJP1 RERE KIF27 KATNB1 AP3S2 CDK5RAP2 LHX6 FOXA2
